Gene set: bile acid transmembrane transporter activity
Species: Homo sapiens
Database: Harmonizome dataset GO Molecular Function Annotations
Description: Catalysis of the transfer of bile acid from one side of the membrane to the other. Bile acids are any of a group of steroid carboxylic acids occurring in bile, where they are present as the sodium salts of their amides with glycine or taurine. (Gene Ontology, GO_0015125)
Link: http://amigo.geneontology.org/amigo/term/GO:0015125
Set type: molecular function
Association: gene-molecular function associations from curated gene annotations
Measurement: association by literature curation

Genes (8):
SLC10A4, SLC10A6, SLC10A1, ABCB11, SLC10A5, AKR1C4, SLC10A2, SLC10A3
